Set: PMC3584916 F3
Species: Homo sapiens
Database: Enrichr library PFOCR Pathways 2023
Study: PMC3584916
Set type: genes read from a pathway figure of a published paper
Resource: https://pfocr.wikipathways.org/

Genes (9):
TLR9 IRF7 IRF3 STAT1 IRF9 TLR4 MYD88 STAT2 TLR3
